Transcription factor: Pou3f2 (POU domain, class 3, transcription factor 2)
Species: Mus musculus
Database: DoRothEA, low-confidence levels D and E
Confidence scale: A (highest, curated) to E (lowest, predicted from motifs or co-expression)

Confidence D, negative mode of regulation (1):
Pde5a

Confidence D, positive mode of regulation (15):
- Avp (arginine vasopressin)
- Cdh13 (cadherin 13)
- Ddc (dopa decarboxylase)
- Fabp7 (fatty acid binding protein 7, brain)
- Foxp2 (forkhead box P2)
- Gnrh1 (gonadotropin releasing hormone 1)
- Grm5 (glutamate receptor, metabotropic 5)
- Ifnar1 (interferon (alpha and beta) receptor 1)
- Kcnn3 (potassium intermediate/small conductance calcium-activated channel, subfamily N, member 3)
- Mitf (melanogenesis associated transcription factor)
- Nkx2-1 (NK2 homeobox 1)
- Ntrk3 (neurotrophic tyrosine kinase, receptor, type 3)
- Oxt (oxytocin)
- Pax3 (paired box 3)
- Tyrp1 (tyrosinase-related protein 1)
